Ventricular Arrhythmia, CTCAE 3.0
Homo sapiens, DisGeNET, all sources

UMLS: C1883529
Class: Finding

Score 0.1 to 0.3 (17):
SLC25A4, CACNA1C, CAV3, DSC2, DTNA, GYG1, JUP, LMNA, PKP2, PLN, POLG, RYR2, TGFB3, POLG2, RRM2B, TWNK, CDH23
